Transcription factor: HMBOX1 (homeobox containing 1)
Species: Homo sapiens
Database: ChEA3 tissue library, all tissues
Content: genes co-expressed with the factor in samples of this tissue

Co-expressed genes (300):
RP11-124L9.2, ZBTB37, ASTN1, RP11-19G24.2, ZNF554, ODR4, GPATCH8, RP5-1041C10.3, STK33, CCDC171, RP3-461F17.1, MDM4, PARP15, ZNF519, RP11-524O24.2, PCM1, PIP4K2B, MYO9A, BICD1, LATS1, NKTR, TCAF2P1, GPATCH2L, SHPRH, CTD-2027I19.2,
CASP8AP2, ZNF280D, KMT2C, STARD9, CHRNA7, OR6W1P, PEX1, EP400P1, SPATA6L, TUT7, ZNF91, MYCBP2, ZNF724, PGBD1, CEP350, CHRFAM7A, ZNF43, TTC21B, RBM28, UBE2Q2P1, BMI1, LRRC8B, PGBD2, PDXDC2P, POLR1HASP,
MBD5, CCDC30, ASB3, CCDC191, MPV17L, ARID2, ZNF839, N4BP2L2, ZC3H6, RPL35AP3, PHIP, LRIG2, VPS13C, ZNF233, HERC1, DDX3P1, FAM228B, KIR3DX1, VPS13B, RUFY2, CEP290, ZNF382, ZNF471, RP11-386I23.1, HSPD1P11,
MGA, DNM1P51, YAF2, RP11-619A10.1, TIGD1, LRRC37A2, SCART1, RP11-646I6.3, SMG1P1, RPAP2, ALMS1, INTU, FRA10AC1, RP11-9J18.1, RP11-1023L17.1, ZNF431, CCDC125, ABCA9, BMS1P2, DDI1, DDHD1, ANKRD36, ZBTB26, CFAP69, TRAV22,
MTRFR, ZNF518A, LRRC37B, MON2, UGT2A1, SMG1, UBE2W, PGM5P2, AP000769.1, AL023806.1, SCAI, ZBTB20, CHRM5, PELI2, ZNF445, AGO3, FSIP2, RP11-10O17.1, STAM, NXNL2, BSND, MACF1, MSH5, CDC14A, PABPC1P1,
HACE1, BMS1P3, CEP97, POU5F2, ZNF329, ZNF512, ANKRD17, ADAMTSL3, TFPI, CCR9, KIAA1328, TARBP1, SLFN12L, ATRX, FBXO15, AKR1B15, ERVW-1, ACOT11, CCDC159, AKAP13, SYNE2, FRK, TCF4, RP11-551L14.4, ZNF397,
FBXL13, CRACR2A, CHDH, ZNF891, RP11-383J24.2, AC010878.3, TEX9, AP000347.2, LRRC74BNL, CYSLTR1, TCTN1, CNTLN, INPP5B, CHFR, NPHP3, N4BP2, CEP95, PTPN4, PCDHA4, REV3L, PIAS2, ZSCAN30, KIR2DL1, LINC02898, S100PBP,
GIGYF2, ANKRD36B, ATF7IP, GOLGA2P11, C2orf92, USP15, XKR4, POTEC, RP3-465N24.5, HTN1, IFT81, HAPSTR1, TMEM213, REXO1L1P, ASPA, ZNF83, URAD, FER1L5, OLA1P3, ZNF442, CABP4, ATP9B, RAB29, PTH2R, PNISR,
CRISPLD1, PPIP5K2, RP11-262D11.2, MIPOL1, ANKRD36BP2, NKAIN3, TAOK1, RASEF, ZNF404, RP11-526A4.1, GTF2IP7, BRAF, ZFP14, RP11-340E6.1, DCDC1, ZNF37BP, LRRC37A4P, OR11A1, FLRT2, ZNF37A, SLC22A25, FAM197Y9, FRYL, IFT38, KDM3A,
RP11-1277A3.2, ZNF717, HOOK3, BLOC1S6, PRDM5, MAGI2, RP11-203I2.2, ANKRD44, ATAD2B, KCNE4, LYPLAL1, WDFY3, PRR4, SZT2, NPIPB4, CEP152, DNAH7, LHFPL5, CHRNA6, ZNF197, RGPD5, CEP112, HELB, USP34, MARCKS,
APC, TMEM182, EPB41L4A, CYB5R4, ZNF605, MKLN1, ATM, C3orf70, PARGP1, KAT6B, ABCB7, ZNF621, ODF2L, XKR5, SETD2, ALPK1, MPPED2, EYS, B4GALNT2, ZNF626, SNCAIP, ARHGAP28, ZC3H11D, CCDC169, NRIP2,
ANKRD36C, ZNF66, AC093698.1, PHB1P6, DNHD1, RP11-536C10.3, FBXL20, POLR2J3, WTIP, INSL6, CCDC122, ZNF548, SDHAP1, APOL4, ZKSCAN7, NIPBL, FCF1P6, UBE2Q2P2, KIAA2012, TMEM116, CCDC200, DGKH, GUSBP9, ZNF385C, ZNF501
